# congenital myopathy 2B

Organism: Drosophila melanogaster
Source: Alliance of Genome Resources disease annotations
Evidence codes: IEA electronic annotation

A congenital myopathy that is characterized by severe hypotonia with lack of spontaneous movements and respiratory insufficiency, usually leading to death in infancy or early childhood and that has material basis in homozygous or compound heterozygous mutation in the ACTA1 gene on chromosome 1q42.

Associated genes (1):
- Arp53D (Actin-related protein 53D): implicated via orthology, IEA based on ACTA1 (Hsa)

Identifier: DOID:0081339
Synonyms: autosomal recessive congenital myopathy 2B; CMYO2B; CMYP2B; congenital myopathy 2B, severe infantile, autosomal recessive
Parent terms: is a autosomal recessive disease; is a congenital myopathy
